Organism: Rattus norvegicus
Source: Rat Genome Database disease ontology annotations
Evidence codes: ISO sequence orthology; ISS sequence or structural similarity

Genes annotated directly (2):
- Mocs1: ISO from OMIM; ISO from ClinVar PMID:12754701; ISO PMID:12754701; 3 more
- Gphn (gephyrin): ISO from ClinVar PMID:25741868

Disease: molybdenum cofactor deficiency type A
A molybdenum cofactor deficiency that has material basis in homozygous or compound heterozygous mutation in the MOCS1 gene on chromosome 6p21.
Identifier: DOID:0111164
Synonyms: combined deficiency of sulfite oxidase, xanthine dehydrogenase and aldehyde oxidase type A; MOCODA; MOCOD type A; molybdenum cofactor deficiency, complementation group A; SULFITE OXIDASE DEFICIENCY DUE TO MOLYBDENUM COFACTOR DEFICIENCY TYPE A
Parent terms: is a molybdenum cofactor deficiency
